Organism: Homo sapiens
Source: Harmonizome dataset COMPARTMENTS Text-mining Protein Localization Evidence Scores
Set type: cellular component
Association: protein-cellular component associations from automated text-mining of biomedical literature
Measurement: association by text-mining

Genes (19):
- MLH1 (mutL homolog 1)
- RAD51 (RAD51 recombinase)
- CCNB1IP1 (cyclin B1 interacting protein 1)
- MSH4 (mutS homolog 4)
- MNT (MAX network transcriptional repressor)
- REC8 (REC8 meiotic cohesin complex component)
- DMC1 (DNA meiotic recombinase 1)
- MLH3 (mutL homolog 3)
- MSH5 (mutS homolog 5)
- TECR (trans-2,3-enoyl-CoA reductase)
- CUL4A (cullin 4A)
- MSH2 (mutS homolog 2)
- FAM20C (FAM20C golgi associated secretory pathway kinase)
- CFD (complement factor D)
- SYCP3 (synaptonemal complex protein 3)
- SPO11 (SPO11 initiator of meiotic double strand breaks)
- ZP3 (zona pellucida glycoprotein 3)
- HSF1 (heat shock transcription factor 1)
- ATM (ATM serine/threonine kinase)

Gene list: recombination nodule
An electron dense structure that is associated with meiotic chromosomes. (Gene Ontology, GO_0005713)
